plasmalogen metabolic pathway
Homo sapiens, Rat Genome Database Pathway Ontology annotations

Those metabolic reactions involved in the synthesis, utilization and/or degradation of plasmalogen, a type of ether phospholipid found in many tissues, particularly in the cardiovascular, immune and nervous system.

Identifier: PW:0001876
Parent terms: is a glycerophospholipid metabolic pathway
Child terms with annotated genes: plasmalogen biosynthetic pathway (5)
Evidence codes: EXP inferred from experiment

Genes annotated directly: EXP from SMPDB (5):
- AGPS (alkylglycerone phosphate synthase)
- GNPAT (glyceronephosphate O-acyltransferase)
- PLPP1 (phospholipid phosphatase 1)
- CEPT1 (choline/ethanolamine phosphotransferase 1)
- AGPAT1 (1-acylglycerol-3-phosphate O-acyltransferase 1)
